Organism: Homo sapiens
Source: Enrichr library Orphanet Augmented 2021
Set type: genes associated with a disease
Resource: http://www.orphadata.org/

Genes (101):
HK3, TLR8, CCR1, CSTA, IL1RN, VSIG4, ASAH1, S100A12, CD300LB, SLAMF8, CD36, MS4A4A, CLEC7A, FBP1, S100A9, MRC1, MS4A7, CXCL16, LILRB2, ADAP2, HCK, FOLR2, CLEC5A, CD163, PLA2G7,
CD14, ARHGEF10L, MS4A14, CEBPA, CST3, FCGRT, LILRA1, CYBB, LRRC25, SPI1, GGTA1P, CMKLR1, FGR, CSF1R, BCL6, C1QC, SLC43A2, FPR3, FCGR1A, C5AR1, FPR1, F13A1, RNF144B, CD300C, TMEM176B,
CD300LF, FCGR3A, MARCO, ACSL1, SERPING1, ZMYND15, CLEC10A, RNF130, TREM1, KLF4, LYZ, RXRA, FGL2, GASK1B, STAB1, TLR5, MAF, CYP27A1, CD300E, TYROBP, MAFB, LILRB5, THBD, FCER1G, LILRA3,
CCL8, CD93, P2RY13, SIRPA, MS4A6A, ITM2B, NFAM1, AQP9, SIRPB2, TLR2, KCTD12, C1QB, HCAR2, VWF, PLXDC2, FCGR1BP, TMEM176A, S100A8, SIGLEC7, SIGLEC9, C1QA, CEBPD, MPEG1, SIGLEC1, SLC15A3,
MNDA

Set: Multicentric carpo-tarsal osteolysis with or without nephropathy ORPHA:2774
